# SLC11A2

Organism: Homo sapiens
Source: miEAA, miRTarBase mature

microRNAs (100):
hsa-let-7a-5p, hsa-let-7b-5p, hsa-let-7c-5p, hsa-let-7d-5p, hsa-let-7e-5p, hsa-let-7f-5p, hsa-let-7g-5p, hsa-let-7i-5p, hsa-miR-101-3p, hsa-miR-10a-5p, hsa-miR-10b-5p, hsa-miR-122-5p, hsa-miR-1273h-5p, hsa-miR-1285-3p, hsa-miR-149-3p, hsa-miR-1537-3p, hsa-miR-155-5p, hsa-miR-16-5p, hsa-miR-1827, hsa-miR-196a-3p, hsa-miR-200c-5p, hsa-miR-203b-3p, hsa-miR-218-5p, hsa-miR-24-3p, hsa-miR-30b-3p,
hsa-miR-30c-1-3p, hsa-miR-30c-2-3p, hsa-miR-3122, hsa-miR-3187-5p, hsa-miR-3190-5p, hsa-miR-339-5p, hsa-miR-3614-5p, hsa-miR-3667-5p, hsa-miR-3689a-3p, hsa-miR-3689b-3p, hsa-miR-3689c, hsa-miR-374b-5p, hsa-miR-383-5p, hsa-miR-3913-5p, hsa-miR-3926, hsa-miR-3927-3p, hsa-miR-3929, hsa-miR-423-3p, hsa-miR-4421, hsa-miR-4451, hsa-miR-4458, hsa-miR-4478, hsa-miR-4500, hsa-miR-450a-1-3p, hsa-miR-451b,
hsa-miR-4649-3p, hsa-miR-4655-5p, hsa-miR-4696, hsa-miR-4725-5p, hsa-miR-4728-5p, hsa-miR-4736, hsa-miR-4793-3p, hsa-miR-484, hsa-miR-485-5p, hsa-miR-508-5p, hsa-miR-5189-5p, hsa-miR-548c-3p, hsa-miR-548s, hsa-miR-550a-3p, hsa-miR-5694, hsa-miR-5699-3p, hsa-miR-582-5p, hsa-miR-612, hsa-miR-6500-3p, hsa-miR-6501-3p, hsa-miR-6512-3p, hsa-miR-6513-5p, hsa-miR-655-5p, hsa-miR-661, hsa-miR-665,
hsa-miR-6720-5p, hsa-miR-6771-3p, hsa-miR-6777-5p, hsa-miR-6779-5p, hsa-miR-6780a-5p, hsa-miR-6785-5p, hsa-miR-6788-5p, hsa-miR-6799-5p, hsa-miR-6808-5p, hsa-miR-6825-5p, hsa-miR-6831-5p, hsa-miR-6849-3p, hsa-miR-6860, hsa-miR-6883-5p, hsa-miR-6884-5p, hsa-miR-6889-5p, hsa-miR-6893-5p, hsa-miR-7106-5p, hsa-miR-7160-5p, hsa-miR-766-3p, hsa-miR-7703, hsa-miR-887-5p, hsa-miR-939-3p, hsa-miR-940, hsa-miR-98-5p
